Organism: Gallus gallus
Source: Gene Ontology annotations
Aspect: molecular function
Evidence codes: IEA electronic annotation

Genes annotated directly (1):
- A0A8V0XPS2: enables, IEA

GO term: malate synthase activity
Catalysis of the reaction: acetyl-CoA + glyoxylate + H2O = (S)-malate + CoA + H+.
Identifier: GO:0004474
Parent terms: is a acyltransferase activity, acyl groups converted into alkyl on transfer
